Organism: Homo sapiens
Source: Harmonizome dataset COSMIC Cell Line Gene Mutation Profiles
Set type: cell line
Association: gene-cell line associations by mutation of gene in cell line
Measurement: gene mutation by data aggregation

Genes (441):
CRTAC1, EPX, RPTOR, SLC4A9, ATN1, CRYBG1, PTPRG, MAP1A, CIT, NOTCH2NLA, NID1, KSR2, SLCO3A1, EDN2, LSM14B, THRSP, SPRN, CPAP, XPO1, MPDZ, VIT, DPEP1, PFKFB2, PPP1R18, MTA3,
MGAT4B, ATG2A, PCSK4, MCM10, PDK1, REV3L, ARHGEF7, PCDHGA5, RYR2, PHF10, CRISPLD2, TPTE2, SLC22A9, PLOD3, LRP11, FBXL3, TAF1L, IQSEC1, ABCA5, DEUP1, NEK11, DNM3, FAM3B, ZNF479, RNF39,
IFNB1, NPAT, SACK1H, LEF1, ZNF33A, FANCG, PADI1, KEL, FHDC1, TENM4, IL16, TTC3, PDS5A, PRPS2, DHPS, ESPL1, TAS2R16, DMXL1, TMEM171, COP1, NLRP13, CELSR2, SLC5A1, FBXW10, SH3GLB1,
ULK1, ARHGEF3, CSF2RB, HSPA12B, GPR107, RMDN2, MC1R, DENND2B, HSD17B14, TRRAP, CACNA1B, RUSC2, SPIC, EIPR1, TRAFD1, MSRB1, NLRP14, NABP2, EFNA3, CCDC82, HPS6, MS4A10, ACIN1, HTR3B, OR1L3,
BBX, ZNF90, ANO4, P2RY2, LILRB5, DNASE2, GSK3B, ADGRB3, TP53, PIEZO1, XKR6, LCE6A, ABCD3, PREB, MACF1, HOXA1, ADAM7, PALM2AKAP2, NCOA5, FASTKD2, SLC22A16, PCDHB2, OTUD4, SUDS3, FGF6,
ANKRD11, AKNAD1, PRDM9, FCGR2A, ACTG1, MKS1, CFTR, TOX3, ADGRB1, STBD1, OSMR, PKN1, IGFBP6, PRDM15, NUDT14, PARN, HTR3D, FSTL5, ZBTB8A, XPO6, PLD5, ANKRD36C, PSG4, APOB, FCRL3,
VAV1, MYLK, MDC1, MYSM1, ERCC8, SEC24A, FAT2, IFT172, GMIP, FRG2C, CIMIP2A, NUP153, DNAJC5G, ASH1L, MAP3K13, ZNF624, TMOD4, DHTKD1, GAB2, MYO5C, TTN, STXBP2, KIR2DL3, STAG2, CEP43,
OGG1, PPFIA1, GC, KIAA0825, ADAM17, IL17B, TENM2, RASA1, BLTP1, RNF207, H2BC5, BDKRB1, ITM2B, CAMSAP3, DNAH12, PSG1, LARP4B, DNAH14, SLC5A9, ZRANB3, CLSPN, RAD21, PPP2R3C, TMEM131, SH3GL3,
CRYBB3, PHC2, LRRN3, DENND1A, SLC16A10, AKR1E2, SEC14L3, KRTAP5-11, E2F7, AGTPBP1, ZNF214, LPCAT1, MSL3, MED25, LPAR6, ITLN1, PKHD1, PGR, BCO1, CPB1, CEP290, PAX3, ALK, RBMS3, UNC5A,
PPP1R15A, CYB561A3, GRIN2D, SLC18A1, PKDREJ, CCDC40, ZNF667, PIK3R1, AGXT2, CCN3, MEGF6, SPATA31F1, SH2D3C, PASD1, CFAP65, NEU4, ITGA7, HSPA4, PTPRN2, RLN1, GCSAM, BRCA2, PCDHA7, HIP1, ARHGAP32,
KLF3, LEPR, FLT3, CDK11A, PIK3C2G, TDRD12, LRP1B, ZSCAN29, MCPH1, ANO2, CHTF18, ZBBX, DVL3, FADD, VWA5B1, ZSCAN25, SMURF1, NUP62, GNL3L, HLA-B, PIGB, KRTAP6-1, CERS3, TMEM52B, EPS8L3,
ZFP69B, PTK7, SLC13A1, AHNAK2, NR3C2, OR6C74, CIAO3, REG3G, MYBPHL, IMMP1L, ZNF501, THADA, MUC6, COL19A1, ANKLE1, PTGIS, ODF1, PCDHA2, WDR72, ACVR1C, CSNK1E, NIBAN1, RIGI, GRIN3B, CRIPAK,
OTOG, PPP2R2B, EFNA4, ITIH2, HLA-C, ZNF217, RHBDF2, USO1, SH2D4A, FGFBP2, AHCTF1, SUCLA2, MXRA5, PCDHB8, PRPS1L1, ACAP1, LAMA3, MMP20, ABCA4, MGAT4C, ZSWIM5, UBE2Q2, LAIR1, CDH17, EXOG,
ADGRL2, ELMO1, TMEM184A, CAPS2, ZBTB8B, SYNE1, ROR2, CYP4A11, FHAD1, PSG6, EEPD1, ZSWIM8, SCN2A, MGAT5, ZNF716, TDRD9, UPB1, AURKA, ATF6B, CYP3A5, CD33, EXPH5, MTSS1, TMEM132C, ADAMTSL4,
ATMIN, L1TD1, FBXW10B, POLH, AADACL2, ZNF831, RNF157, USP18, PDE6C, FNDC3B, UNC5D, OR10P1, RFTN2, SLC2A1, GPN1, KRT32, ADGRF2P, PRPF40B, RBMX2, PCDHGC4, LRP1, ARHGEF15, CFAP46, KIAA0586, ZNF280B,
PROM2, ANKK1, PCM1, WDR27, DST, KLK3, IQCF1, EPB41L1, OR51J1, PLEKHB1, FGF11, ADAMTSL2, MAP3K11, PCDHB4, STXBP5L, ZNF253, SMAD9, SIPA1L2, TRPM7, PIMREG, PLEKHM3, POGLUT1, AK1, HMCN1, SLC6A9,
PNPLA2, FBN2, TRPM1, ZNF423, RREB1, DNAJA4, KRABD1, NSUN6, AHNAK, ZMYM5, KIF9, MED16, GALNTL6, DYSF, TTLL4, HPGDS, GATD1, KIAA1671, KCNH2, ZBTB18, KAZALD1, OOSP2, FBXL14, SH3BP4, EXT1,
RPP30, EXO1, RABL3, ZC3HAV1, TTC9B, CHGB, NEB, MAPKAPK2, RYR3, GAK, ECE2, DNAH7, CPA3, EEF2K, CHD4, OR2T33

Gene set: MHH-ES-1
